abnormal lung alveolus development
Mus musculus, Mouse Genome Informatics, Mammalian Phenotype annotations of single-gene genotypes

anomaly in the formation of the sacs for holding air in the lungs, which are formed by the terminal dilation of air passageways

Identifier: MP:0010995
Synonyms: abnormal alveolarization; abnormal alveologenesis; abnormal alveolus formation; abnormal respiratory alveologenesis
Parent terms: is a abnormal lung development
Child terms with annotated genes: impaired lung alveolus development (44)

Genes whose perturbation gives this phenotype (7):
- Hif3a (hypoxia inducible factor 3, alpha subunit): Hif3a<tm1Mym>/Hif3a<tm1Mym> PMID:18070924
- Rarb (retinoic acid receptor, beta): Rarb<tm1Mma>/Rarb<tm1Mma> PMID:11074013
- Cilk1 (ciliogenesis associated kinase 1): Cilk1<tm1.1Zfu>/Cilk1<tm1.1Zfu> PMID:28380258
- Rc3h2 (ring finger and CCCH-type zinc finger domains 2): Rc3h2<tm1a(KOMP)Wtsi>/Rc3h2<tm1a(KOMP)Wtsi> PMID:23583643
- Safb (scaffold attachment factor B): Safb<tm1So>/Safb<tm1So> PMID:15798188
- Gak (cyclin G associated kinase): Gak<tm1Noj>/Gak<tm1Noj> PMID:22022498
- Cep135 (centrosomal protein 135): Cep135<em2Mama>/Cep135<em2Mama> PMID:34237032

Further genes annotated to more specific terms (43):
Errfi1, Fgfr2, Cby1, Hbegf, Rcn3, Fgfr3, Bag6, Creb1, Foxf1, Neurod1, Tmem132a, Slc7a7, Egfr, Timp3, Cldn18, Lyst, Mrap, Pdgfa, Atp23, Nr3c1, Tmtc3, Pkdcc, Eln, Fbln1, Mmp2,
Dhcr7, Mmp14, Foxp2, Lmnb1, Hopx, Fbn1, Cited2, Ptges3, Npas3, Lfng, Tgfb3, Wwtr1, Fgf10, Hoxa5, Hyal3, Cebpa, Tmem38b, Pecam1
